# autosomal dominant limb-girdle muscular dystrophy type 1

Organism: Xenopus laevis
Source: Alliance of Genome Resources disease annotations
Evidence codes: IEA electronic annotation

An autosomal dominant limb-girdle muscular dystrophy that has material basis in heterozygous mutation in the DNAJB6 gene on chromosome 7q36.

Associated genes (2):
- dnajb6.L (DnaJ heat shock protein family (Hsp40) member B6 L homeolog): implicated via orthology, IEA based on DNAJB6 (Hsa)
- dnajb6.S (DnaJ heat shock protein family (Hsp40) member B6 S homeolog): implicated via orthology, IEA based on DNAJB6 (Hsa)

Identifier: DOID:0110305
Synonyms: autosomal dominant limb-girdle muscular dystrophy 1; AUTOSOMAL DOMINANT LIMB-GIRDLE MUSCULAR DYSTROPHY TYPE 1D (DNAJB6); autosomal dominant limb-girdle muscular dystrophy type 1E; LGMD1D; LGMD1E; LGMDD1
Parent terms: is a autosomal dominant limb-girdle muscular dystrophy
